Organism: Danio rerio
Source: FishEnrichr library Anatomy GeneRIF Predicted zscore
Set type: genes predicted for the term from their co-expression with genes already linked to it

Genes (70):
akap12b, alcamb, apela, bmp2b, brd2a, ccnd1, cdx4, cfdp1, chd7, ctcf, cxcr4a, cyp26a1, ddx27, ddx39ab, desi2, dvl2, etv4, etv5b, eve1, fbl, fgf3, fgf8a, foxa3, foxd3, foxi1,
fzd7b, gbx1, gdf3, grhl3, gsc, has2, hdac1, her1, her5, her7, hes3, irx7, med24, metap2b, mtrex, mych, nanog, noto, otx2a, pnrc2, pou5f3, rac1a, rbmx, sae1, sall4,
sfrp1a, smarca4a, smo, snai1a, snw1, sox11b, sox3, sox32, stm, tbx16, tbxta, tdgf1, tp53, uhrf1, vangl2, vgll4l, vox, vrtn, wnt8-2, wnt8a

Gene list: ectomesenchyme
